RNA surveillance
Arabidopsis thaliana, Gene Ontology annotations

A process that identifies and degrades defective or aberrant RNAs.

Identifier: GO:0071025
Synonyms: aberrant RNA catabolic process; RNA quality control
Parent terms: is a RNA catabolic process
Child terms with annotated genes: nuclear RNA surveillance (17); tRNA surveillance (7)
Aspect: biological process
Evidence codes: IEA electronic annotation

Genes annotated directly (2):
- AT3G58390 (Eukaryotic release factor 1 (eRF1) family protein): involved in, IEA
- PEL1 (Eukaryotic release factor 1 (eRF1) family protein): involved in, IEA

Further genes annotated to more specific terms (17):
AT1G54440 AT1G60080 AT2G07110 AT2G32415 AT3G46210 AT5G35910 CER7 EMB1895 EMB2763 MAGO RRP4 RRP41 RRP41L RRP45a SIEL XRN2 XRN3
